Organism: Homo sapiens
Source: miEAA, miRPathDB GO Biological process mature

microRNAs (2):
hsa-miR-29a-3p, hsa-miR-125a-5p

microRNA set: interleukin-2 production
